Organism: Homo sapiens
Source: MSigDB 2026.2.Hs, GO biological process

Members (9):
SPAG17 AXDND1 PFN4 MEIG1 CFAP53 CCDC178 CCDC146 STK33 CCDC181

Set: GOBP_MANCHETTE_ASSEMBLY
manchette assembly
Exact source: GO:1905198
